# DHX32

Organism: Homo sapiens
Source: Harmonizome dataset Pathway Commons Protein-Protein Interactions
Set type: interacting protein
Association: protein-protein associations from low-throughput or high-throughput protein-protein interaction data
Measurement: association by data aggregation

DEAH (Asp-Glu-Ala-His) box polypeptide 32. DEAD box proteins, characterized by the conserved motif Asp-Glu-Ala-Asp (DEAD), are putative RNA helicases. They are implicated in a number of cellular processes involving alteration of RNA secondary structure such as translation initiation, nuclear and mitochondrial splicing, and ribosome and spliceosome assembly. Based on their distribution patterns, some members of this DEAD box protein family are believed to be involved in embryogenesis, spermatogenesis, and cellular growth and division. This gene encodes a member of this family. The function of this member has not been determined. Alternative splicing of this gene generates 2 transcript variants, but the full length nature of one of the variants has not been defined. [provided by RefSeq, Jul 2008] (NCBI Entrez Gene Database, 55760)

Genes (1):
UBC

Link: http://www.ncbi.nlm.nih.gov/gene/55760
